regulation of autophagosome assembly (GO:2000785)
Homo sapiens, miEAA, GO Annotations indirect mature

microRNAs (258):
hsa-miR-519d-3p, hsa-miR-1914-3p, hsa-miR-129-1-3p, hsa-miR-4690-5p, hsa-miR-6778-5p, hsa-miR-4310, hsa-miR-3689a-3p, hsa-miR-6866-5p, hsa-miR-6848-3p, hsa-miR-128-3p, hsa-miR-548aq-3p, hsa-miR-4533, hsa-miR-7845-5p, hsa-miR-548z, hsa-miR-214-3p, hsa-miR-4796-3p, hsa-miR-6785-5p, hsa-miR-24-3p, hsa-miR-15a-5p, hsa-miR-148b-3p, hsa-miR-107, hsa-miR-4482-5p, hsa-miR-335-5p, hsa-miR-4524b-5p, hsa-miR-1184,
hsa-miR-125b-5p, hsa-miR-142-3p, hsa-miR-6833-5p, hsa-miR-491-5p, hsa-miR-1827, hsa-miR-92a-3p, hsa-miR-181a-5p, hsa-miR-4728-5p, hsa-miR-6873-5p, hsa-miR-4316, hsa-miR-6884-3p, hsa-miR-3650, hsa-miR-1302, hsa-miR-34b-5p, hsa-miR-548s, hsa-miR-1273h-5p, hsa-miR-552-3p, hsa-miR-6742-5p, hsa-miR-4651, hsa-miR-548j-3p, hsa-miR-129-5p, hsa-miR-130b-3p, hsa-miR-3689b-3p, hsa-miR-6835-5p, hsa-miR-324-5p,
hsa-miR-646, hsa-miR-2113, hsa-miR-520g-3p, hsa-miR-449a, hsa-miR-5194, hsa-miR-644a, hsa-miR-34a-5p, hsa-miR-4645-5p, hsa-miR-4428, hsa-miR-106a-5p, hsa-miR-1910-3p, hsa-miR-328-3p, hsa-miR-6867-5p, hsa-miR-8066, hsa-miR-3202, hsa-miR-4524a-3p, hsa-miR-4640-5p, hsa-miR-6883-5p, hsa-miR-93-5p, hsa-miR-423-5p, hsa-miR-18a-5p, hsa-miR-6738-5p, hsa-miR-520h, hsa-miR-3691-5p, hsa-miR-92b-3p,
hsa-miR-650, hsa-miR-4252, hsa-miR-6779-5p, hsa-miR-106b-5p, hsa-miR-7106-5p, hsa-miR-195-5p, hsa-miR-3190-3p, hsa-miR-149-3p, hsa-miR-6165, hsa-miR-497-5p, hsa-miR-4636, hsa-miR-4257, hsa-miR-15b-5p, hsa-miR-3926, hsa-miR-4302, hsa-miR-6134, hsa-miR-608, hsa-miR-6766-5p, hsa-miR-548h-3p, hsa-miR-4697-5p, hsa-miR-16-5p, hsa-miR-7847-3p, hsa-miR-4455, hsa-miR-1237-5p, hsa-miR-196a-3p,
hsa-miR-3188, hsa-miR-1226-5p, hsa-miR-4472, hsa-miR-3925-5p, hsa-miR-34c-5p, hsa-miR-892b, hsa-miR-4736, hsa-miR-4802-3p, hsa-miR-6796-5p, hsa-miR-4306, hsa-miR-2682-5p, hsa-miR-518a-5p, hsa-miR-6732-5p, hsa-miR-152-3p, hsa-miR-6846-5p, hsa-miR-548ac, hsa-miR-1193, hsa-miR-449c-5p, hsa-miR-527, hsa-miR-4695-5p, hsa-miR-4673, hsa-miR-3665, hsa-miR-2116-3p, hsa-miR-147a, hsa-miR-4726-5p,
hsa-miR-27b-3p, hsa-miR-3616-3p, hsa-miR-574-5p, hsa-miR-100-5p, hsa-miR-432-3p, hsa-miR-20a-5p, hsa-miR-509-5p, hsa-miR-5689, hsa-miR-1294, hsa-miR-376a-3p, hsa-miR-3185, hsa-miR-6780a-5p, hsa-miR-548bb-3p, hsa-miR-101-3p, hsa-miR-744-5p, hsa-miR-449b-5p, hsa-miR-6843-3p, hsa-miR-502-5p, hsa-miR-5010-3p, hsa-miR-6842-5p, hsa-miR-4298, hsa-miR-4713-5p, hsa-miR-6875-5p, hsa-miR-150-5p, hsa-miR-4268,
hsa-miR-3689c, hsa-miR-22-3p, hsa-miR-6803-3p, hsa-miR-451a, hsa-miR-1825, hsa-miR-6851-5p, hsa-miR-548aj-3p, hsa-miR-20b-5p, hsa-miR-4447, hsa-miR-8073, hsa-miR-3677-5p, hsa-miR-942-3p, hsa-miR-3944-5p, hsa-miR-532-3p, hsa-miR-4436b-3p, hsa-miR-490-3p, hsa-miR-324-3p, hsa-miR-4267, hsa-miR-548d-3p, hsa-miR-873-5p, hsa-miR-4692, hsa-miR-124-3p, hsa-miR-4779, hsa-miR-130a-3p, hsa-miR-6752-5p,
hsa-miR-508-3p, hsa-miR-3911, hsa-miR-185-5p, hsa-miR-874-3p, hsa-miR-1249-5p, hsa-miR-155-5p, hsa-miR-548x-3p, hsa-miR-6799-5p, hsa-miR-765, hsa-miR-148a-3p, hsa-miR-7157-5p, hsa-miR-6499-3p, hsa-miR-7150, hsa-miR-218-5p, hsa-miR-509-3-5p, hsa-miR-1304-3p, hsa-miR-4721, hsa-miR-30b-3p, hsa-miR-6747-5p, hsa-miR-17-5p, hsa-miR-9500, hsa-miR-503-5p, hsa-miR-4648, hsa-miR-6838-5p, hsa-miR-3126-5p,
hsa-miR-877-5p, hsa-miR-548a-5p, hsa-miR-4488, hsa-miR-6809-5p, hsa-miR-424-5p, hsa-miR-6890-3p, hsa-miR-6511a-5p, hsa-miR-761, hsa-miR-320a-3p, hsa-miR-7110-5p, hsa-miR-6803-5p, hsa-miR-33a-5p, hsa-miR-6847-5p, hsa-miR-484, hsa-miR-221-5p, hsa-miR-106b-3p, hsa-miR-3130-5p, hsa-miR-6077, hsa-miR-548ae-3p, hsa-miR-6895-5p, hsa-miR-6756-5p, hsa-miR-31-5p, hsa-miR-3689d, hsa-miR-129-2-3p, hsa-miR-4418,
hsa-miR-595, hsa-miR-4524a-5p, hsa-miR-3165, hsa-miR-3619-5p, hsa-miR-4644, hsa-miR-7156-3p, hsa-miR-6772-3p, hsa-miR-4448, hsa-miR-193b-3p, hsa-miR-149-5p, hsa-miR-99a-5p, hsa-miR-548ah-3p, hsa-miR-3128, hsa-miR-589-5p, hsa-miR-6797-5p, hsa-miR-6818-5p, hsa-miR-6814-5p, hsa-miR-4655-3p, hsa-miR-4514, hsa-miR-548am-3p, hsa-miR-6751-5p, hsa-miR-6736-3p, hsa-miR-7977, hsa-miR-3151-5p, hsa-miR-1233-5p,
hsa-miR-4284, hsa-miR-26a-5p, hsa-miR-3612, hsa-miR-4742-5p, hsa-miR-6848-5p, hsa-miR-103a-3p, hsa-miR-6825-5p, hsa-miR-6508-3p
